microRNA set: Osteoclast differentiation
Species: Rattus norvegicus
Database: miEAA, KEGG mature

microRNAs (23):
rno-miR-124-3p rno-miR-130b-3p rno-miR-146a-5p rno-miR-181a-5p rno-miR-182 rno-miR-199a-5p rno-miR-19b-3p rno-miR-200a-3p rno-miR-203a-3p rno-miR-21-5p rno-miR-24-3p rno-miR-27a-5p rno-miR-290 rno-miR-29a-3p rno-miR-30c-1-3p rno-miR-34a-3p rno-miR-350 rno-miR-351-3p rno-miR-384-5p rno-miR-499-5p rno-miR-542-3p rno-miR-96-5p rno-miR-9a-5p
